Organism: Homo sapiens
Source: ChEA3 tissue library, other lower GI
Content: genes co-expressed with the factor in samples of this tissue

Co-expressed genes (300):
AHDC1, DBN1, ADAMTS7, MFAP2, BCORL1, FSCN1, CLIP3, EFEMP2, CIZ1, NXN, PCDHGC3, MARVELD1, TCF7L1, NCOR2, SOX12, NCKAP5L, RCOR2, PACS1, AGPAT1, B4GALNT4, PRKACA, EFNB3, PIANP, COL1A1, SCARF2,
ADGRA2, RUSC2, SMO, EHD2, BMP1, RTL8C, OLFML3, LRP3, NUMBL, TSPAN9, MEIS3, KIF26A, DTX3, EBF4, MXRA8, TCF3, GPC1, LTBP3, OAF, CD248, FGD1, PTK7, PLOD1, GPSM1, OLFML2B,
GNL1, DAGLA, HIC1, CD99L2, MXD4, PTMS, NLGN3, TMEM8B, ECM1, ULK1, DLG4, SCARA3, MAGED1, ELK1, XXYLT1, SYDE1, RTN4R, MRC2, PLPPR2, GLI2, PLD3, SERPINH1, CD276, ISLR, FKBP10,
CTSF, RARG, ZYX, SALL2, TMEM119, CIC, ZNF618, NFATC4, BGN, NLGN2, TMEM198B, OSBPL5, AEBP1, FAM53B, P3H3, SLC12A4, CNTFR, DPYSL4, COL6A1, LY6E, NFIX, ARHGEF40, CYGB, DNM1, F10,
LLGL1, CYB5R3, ARHGEF17, BOK, EFS, GLIS2, POLR2A, RASL12, GLI1, CDC42EP1, ZNF469, CDKN2C, TNFSF12, PIP4K2B, CLIP2, TWIST2, IQSEC1, AP2A1, SH3GL1, PCOLCE, FZD2, SLC22A17, WIZ, ANKRD13B, LTBP4,
CRABP2, DCHS1, BIN1, PIK3R2, DVL2, HSPA12B, LYNX1, ATN1, NRSN2, B3GNT9, THY1, NT5DC2, SSC5D, LOXL1, SLC16A8, TEAD2, HOXA11, GRINA, MID1IP1, ANGPTL2, TGFB1I1, CRMP1, CBX6, MEGF8, MAGED2,
ADGRL1, NEFM, OSR2, SV2A, ERF, IFFO1, ZNF319, CUL7, ZCCHC24, SPON2, CTIF, MLF2, FBXO17, NES, BMERB1, SMPD4, GIT1, PCGF2, TCEA2, GYPC, PHGDH, ZNF358, CACNB3, PRRC2A, ADAMTS10,
DLGAP4, NOTCH3, ZNF580, SIX5, KCTD17, PIP5K1C, PHF13, DGCR2, PRCC, GAA, KLHL22, STMN3, CDK4, ZDHHC8, TUBG2, MAGED4B, VSTM4, CMTM3, NPTXR, ADCY5, CPZ, RTN2, LRRC20, P4HA2, TBKBP1,
LDOC1, ZBTB4, SYNGR1, LRRC8A, EIF3F, SLC4A3, LRRC4B, TEAD3, TM9SF4, CACNA1G, PTH1R, TRO, RTL5, ABCA2, PDLIM7, KANK2, NACAD, ZMIZ1, HCFC1, CCDC8, GNA12, BCL9L, FOXRED2, HSD17B14, EPHB6,
ELFN1, POMGNT2, SETD1A, SAMD14, TMEM109, COL5A1, USP11, LOXL3, ATP1B2, CHERP, MECP2, SLC16A2, TNPO2, SETD1B, EMILIN3, MFGE8, PNMA6A, CASKIN1, RAB34, CRTAP, ZNF385A, CDH24, DUSP15, FBLN7, FADS2,
MARK4, HSD17B1P1, CNOT3, EEFSEC, CD99, KCNIP3, LHPP, B4GAT1, GGT7, APBB1, FNDC5, COL6A2, ZNF865, COLGALT1, CAND2, COPZ2, HTRA1, MAGEH1, NDN, OBSL1, SHC2, PLXNA1, RIPOR1, DUSP7, TAB1,
CARM1, PDGFRB, SLC24A3, STXBP1, RHBDF1, BBS1, P3H1, COL23A1, STRA6, IQSEC2, MLLT1, VASN, GAL3ST4, THRA, PCBP4, MMP2, NRXN2, PRRT1, TSC22D4, SGSH, ZNF703, ADRA2C, SKI, SHISA4, EPB41L1

Transcription factor: ZNF362 (zinc finger protein 362)
